Organism: Mus musculus
Source: miEAA, GO Annotations indirect mature

microRNAs (15):
mmu-miR-363-5p, mmu-miR-129-1-3p, mmu-miR-23b-3p, mmu-miR-3085-3p, mmu-miR-1981-5p, mmu-miR-5107-5p, mmu-miR-129-5p, mmu-miR-3064-5p, mmu-miR-129-2-3p, mmu-miR-26a-5p, mmu-miR-696, mmu-miR-1896, mmu-miR-501-5p, mmu-miR-1971, mmu-miR-590-3p

microRNA set: skeletal muscle myosin thick filament assembly (GO:0030241)
